Organism: Homo sapiens
Source: ChEA3 tissue library, osteoblast
Content: genes co-expressed with the factor in samples of this tissue

Co-expressed genes (300):
TOMM20, PSMD12, SLCO5A1, BCL7A, EIF4E, ZNF267, JARID2, LEO1, EIF3A, RP11-468E2.1, MOB4, PLEKHA8P1, MSANTD3, IWS1, EGLN3, ADAM30, AC073465.2, UBE2K, ING1, UPF2, CDYL2, GNL2, ABTB3, RPGR, IER3IP1,
KCMF1, R3HCC1L, FCF1, ADAMTS4, TYW3, UCHL5, FBXO45, BMS1, LRCH1, HSD3B2, SUPT20HL1, EMX2, ERC1, UBE2G1, APOH, RNF168, KATNAL1, GARIN4, DNAJC25, BDP1, FEM1C, SDE2, PHAX, DNTTIP2, FGFR3P1,
SPINK4, TRAF3IP2, RDH8, RP11-513D4.3, CYP2G2P, CTRB1, GTPBP4, OR4D1, MAP2K1, RP11-561N12.5, BMP2, CTB-161J7.1, POLR3F, MED17, UFM1, RP11-88I21.1, MSANTD3-TMEFF1, ELK3, GMFB, PLAA, ITGAD, LRTM3, ZC3H13, ARC, CALML3,
TMEM132B, SPRYD7, NEFM, INTS13, ZNF705D, ISY1-RAB43, DUTP5, GNAI3, TXN, GJA8, PTGS2, EIF1AX, DNAJC2, SMS, AGO2, SPRY2, WNT5A, TXNL1, LDHAL6CP, KCNK10, BOD1L1, RPSAP52, USP12, TRIM31, NKAP,
ADAM28, COPS2, LRRC40, HCG4P8, APC, GADD45G, ZUP1, ZEB2, SIGLEC17P, VSTM4, HIPK2, BP-21201H5.1, ETS1, BRI3BP, HAUS3, ZKSCAN5, TLK2, CTD-2515C13.1, HSPH1, RRP15, UBE2V2, UTP3, CTRB2, AKR1B10, CMPK1,
TIMM21, HUNK, DNAJA4, WAPL, LGI2, SMN2, CMAS, NLRP6, MTRF1L, RHOXF2, DMRT3, RPP14, KLHL2, SALL4P5, CCDC43, SLC36A4, NDUFAF4P2, SETD3, AHSA1, TDP2, CDKL5, ACER3, RXFP1, LORICRIN, STC2,
DTNA, SUGT1, MYO10, TMEM70, PTPN11, AMD1, SOCS4, RP11-410C4.1, ADAM18, KRT8P23, TPSP2, NAA50, ADGRG1, AC017104.4, EIF5B, RP11-240B13.2, ZNF829, ADCY8, PDE6H, API5, NEUROG1, COX20, IL1RN, ATF1P1, CHD1L,
SMIM15, TSPAN7, KRTAP21-2, AP1S2, PITHD1, PIK3R6, ACBD3, SSX1, KRTAP9-12P, AGXT2, FAM219A, BRCC3, DLAT, CABP1, CAB39, NAA25, EOMES, NUDT19, RP11-349G13.2, SSU72P6, CD93, HSPA7, CERK, LARP7P2, UEVLD,
SLC25A18, MMP12, SMOX, BRIX1P1, KRTAP4-2, PSKH2, RP11-21G20.4, CYMP, HSPA1A, BAZ1B, HSPA6, BCL11B, CDH16, EPHB1, RP11-603B24.2, CTC-260E6.2, SEMA4C, AC016831.5, AK4P6, OR4P1P, RP11-1094M14.1, RP11-266I3.8, RP11-3J11.1, RP11-497J7.1, RP11-640A1.4,
RPL39P33, CORO1C, PITPNC1, TCEAL9, DNAJC21, CBX3, C10orf90, SERBP1, GRSF1, PLAUR, MUC12, EFR3B, PKNOX1, SLC8A3, TWF1, NXNP1, QNG1, ZNF286B, RAB22A, PURB, RP11-98D18.7, PIGX, REXO1L12P, VIRMA, NMB,
CCL20, RP11-104H15.12, RPL23AP87, HOMER1, GNE, SCNN1B, TFR2, CYCS, AC008522.1, USP7, MZT1, MPHOSPH10, ZNF542P, BRD7, AC004066.2, OPN1MW2, B3GNTL1P1, FTHL18P, ACBD5, RXYLT1, YWHAG, PPIG, TSLIG3B, FERMT3, ACSM1,
NEXMIF, ZC3H15, KRTAP13-2, SRXN1, AC087163.3, SLC15A1, NR1D1, SCGB2A1, GALNT9, LLNLF-173C4.2, RP4-725G10.4, KIF3B, AATF, ZFR, DR1, EDA, PDCD10, BPIFB4, RNF2, TGFBI, PEDS1, JMJD6, AGPAT5, GPR32, MRPL42P2

Transcription factor: ETV3 (ETS variant transcription factor 3)
